Organism: Homo sapiens
Source: ChEA3, ARCHS4 co-expression library
Content: the 300 genes whose expression follows the factor's most closely across public RNA-seq samples

Co-expressed genes (300):
NDRG2 PHYHIP DLG4 FAIM2 NRXN2 TPPP MAPK8IP1 KCNJ9 BRSK1 MTSS2 PACSIN1 GABBR1 PSD NCDN KIF5A NCS1 KIF1A SYN1 GNAO1 DNM1 CALM3 CPLX2 SLC25A23 CA11 MTURN
NDRG4 ASPNAT SCAMP5 SNCB PPP2R2C GRIN1 GDI1 CLIP3 ATP1A3 TMEM151B CADM3 CAMK2A HPCAL4 STX1B DDN B3GAT1 JPH3 MAPRE3 CEND1 LGI3 ADGRB2 PRKAR1B CPLX1 CLSTN1 JPH4
SLC17A7 SYNGR1 LMTK3 LYNX1 NGEF KCNQ2 MAP1A CAMK2B SNPH PNMA8B RAB6B DNAJB2 NYAP1 PALM SEPTIN5 ABCA2 STMN3 MAPT FAM131B RUNDC3A RAB3A FBXL16 MAPK8IP2 LRRC4B GABRD
STXBP1 GAS7 KNDC1 PLEKHB1 PDZD4 IQSEC3 CNTNAP1 VAMP2 TMEM59L MAPK8IP3 SV2A SLC12A5 APLP1 SYP HCN2 ATP1A2 CLSTN3 SLC6A17 PAQR6 PIANP RIMS3 TOM1L2 IQSEC2 KIAA0513 DLGAP3
KCNJ4 SLC8A2 AGAP2 ADGRL1 MAP3K10 EPB41L1 PKD1 TUBB4A ARHGEF25 NPTXR DAAM2 RBFOX1 TEF PPFIA4 LMTK1 PHF24 RAP1GAP TTBK1 PIP5K1C SYN2 IDS DIRAS1 ACAP3 RPH3A SEPTIN3
APBB1 ABR ATN1 CADM4 SULT4A1 BSN PRRT2 CBX7 SRCIN1 MBP UNC5A ARNT2 RIMS4 KIF3C HPCA ADGRB1 CASKIN1 ARHGEF4 CAMKK2 FAM168A PPFIA3 FAM219A DAB2IP SEPTIN8 SPTAN1
CLIP2 MGAT5B OLFM1 NFIX KIFC2 BRSK2 CRTC1 SCN2B UNC13A SPTBN2 SLC22A17 SEPTIN4 NRGN LRP3 KCNA2 SCN4B DUSP8 KLC2 ATP9A BCL2L2 TMEM151A EVI5L CACNG7 NAPB ZBTB47
PPP3R1 RAPGEF4 GIT1 CTNND2 FAM163B KCNT1 HRH3 PI4KA SNAP91 ATP2B3 TNK2 TLE5 SPTBN4 ITPK1 FBXO41 CDK5R2 PPP2R5B PDE2A YWHAG CTIF ENHO AK5 DNAJC6 PITPNM3 MGAT3
ADORA1 PTPN5 MOBP ADAM11 ATP1B2 CTXN1 NSMF IGSF8 CHST1 PRKCG ZNF358 PINK1 ADCY1 PACS2 DGKZ ADCY5 DCTN1 GFAP MINK1 NLGN2 CSPG5 PDXP CHRM1 MEGF8 FGF1
CAMTA2 AGAP1 OLFM2 CORO2B CDK18 DIRAS2 GDF1 MCF2L CAMK2N1 TMOD2 CARNS1 DYNLL2 HIPK2 ELFN2 SCN1B APC2 RNF112 CAMKK1 ENO2 IQSEC1 SV2B CELF3 ATP2B2 SYT11 HAPLN4
SH3GL2 ARF3 KCNC1 PSD2 RUSC2 GPRC5B ITM2C MAP4 CDH22 SHC3 ADD1 LRTM2 SBF1 SMIM10L2A MAPK4 TAFA5 GNG7 KCTD2 SOWAHA NFASC PPP1R9B APBA1 BTBD2 NXPH3 GRIN2C
MAPK11 CD99L2 DOCK3 KCNH3 DLGAP1 NACC2 SLC4A3 ATP6V0E2 NDFIP1 REEP2 PLEKHM2 ZBTB18 ZCCHC24 ATP6V0A1 TP53INP2 ATP13A2 CLCN4 RBFOX3 GALNT17 SYNPO SYNGAP1 COBL ZER1 NPTX1 PNCK

Transcription factor: THRA (thyroid hormone receptor alpha)
